microRNA set: KCNJ9
Species: Homo sapiens
Database: miEAA, miRTarBase mature

microRNAs (7):
- hsa-miR-132-3p
- hsa-miR-2276-5p
- hsa-miR-2682-3p
- hsa-miR-335-5p
- hsa-miR-5001-3p
- hsa-miR-5088-3p
- hsa-miR-6781-3p
